Organism: Saccharomyces cerevisiae S288C
Source: Alliance of Genome Resources disease annotations
Evidence codes: IEA electronic annotation

Associated genes (1):
- CHD1 (chromatin-remodeling ATPase CHD1): implicated via orthology, IEA based on CHD1 (Hsa)

Disease: Pilarowski-Bjornsson syndrome
An autosomal dominant intellectual developmental disorder characterized by delayed development, impaired intellectual development, speech apraxia, and mild dysmorphic features that has material basis in heterozygous mutation in the CHD1 gene on chromosome 5q.
Identifier: DOID:0070757
Synonyms: CHD1-RELATED CONDITION; developmental delay and speech apraxia with or without seizures; PILBOS
Parent terms: is a autosomal dominant intellectual developmental disorder; is a syndrome
